Organism: Mus musculus
Source: Gene Ontology annotations
Aspect: molecular function
Evidence codes: IBA biological aspect of ancestor; IEA electronic annotation; ISO sequence orthology; ISS sequence or structural similarity

Genes annotated directly (3):
- Oard1 (O-acyl-ADP-ribose deacylase 1): enables, ISS; IBA; IEA; ISO
- Macrod1 (mono-ADP ribosylhydrolase 1): enables, ISS; IBA; IEA; ISO
- Macrod2 (mono-ADP ribosylhydrolase 2): enables, ISS; IBA; IEA; ISO

GO term: ADP-ribosylglutamate-[protein] hydrolase activity
Catalysis of the reaction: 5-O-(ADP-D-ribosyl)-L-glutamyl-[protein] + H2O = L-glutamyl-[protein] + ADP-D-ribose + H+.
Identifier: GO:0140293
Synonyms: ADP-ribosylglutamate hydrolase activity
Parent terms: is a hydrolase activity, hydrolyzing N-glycosyl compounds; is a catalytic activity, acting on a protein
